# CCDC66

Organism: Homo sapiens
Source: miEAA, NPInter mature

microRNAs (19):
hsa-miR-206 hsa-miR-641 hsa-miR-656-3p hsa-miR-381-3p hsa-miR-129-5p hsa-miR-410-3p hsa-miR-93-3p hsa-miR-205-5p hsa-miR-1244 hsa-miR-3166 hsa-miR-300 hsa-miR-375-3p hsa-miR-299-3p hsa-miR-1-3p hsa-miR-205-3p hsa-miR-455-3p hsa-miR-613 hsa-miR-587 hsa-miR-1324
